Transcription factor: DACH1 (dachshund family transcription factor 1)
Species: Homo sapiens
Database: ChEA3 tissue library, colon
Content: genes co-expressed with the factor in samples of this tissue

Co-expressed genes (300):
PCDH19, NPNT, SSR3, PDSS2, GPR160, GALNT4, ZNF606, MAGEH1, ZNRF2, CD200, ADGRG1, OXNAD1, AC011513.3, CYP39A1, PKN2, DNAJC15, CXCL14, ATAT1, POU2F1, TMEM26, GPR35, PRR15L, LXN, TMEM176A, LAMTOR1,
DOP1A, STAM2, PCTP, DCAF6, TMED5, C9orf152, ATOH1, STXBP6, CAAP1, ROBO1, SMAP1, ZFP3, CCL28, PTN, AUP1, CPE, UFM1, CIAPIN1, RP11-255H23.2, TAPBP, GSTA4, RSBN1L, AC104532.2, ZNF507, RNF146,
GPC6, RP11-20I23.3, BBS1, RBKS, GALT, RP11-561C5.4, STAMBPL1, TM9SF1, P2RY6, TCN2, BTD, RP11-77K12.1, RAB2A, CARMIL1, RNPC3, FSAF1, B3GNT6, ANKS4B, ABHD13, SPIN2B, ABCC11, ZNF226, GAL3ST2, PIGR, NDUFA7,
POLD4, DCAKD, IFIH1, GOLPH3, MCEE, SOX30, ACTR3C, NHSL1, ATG5, NXPE2, RNF5, RTN1, GRHL2, ZNF71, TMSB4XP4, CISD1, NDUFA12, TAB1, PEX16, MARCHF3, CDK2AP2, NUDT16L2P, SMIM15, YIPF2, MSL2,
PIAS1, GDA, ABHD8, UBE2L5, TAOK3, SLC35E2A, BOLA2, BFAR, MS4A4A, COMMD3-BMI1, TRMT2B, NPHP3-ACAD11, CHRM3, RP11-80H5.5, TAPBPL, TC2N, PLEKHB1, ZNF706, FAM120AOS, PROM1, C19orf53, C1orf210, RP11-599B13.6, RP11-404P21.8, SLC25A53,
ELAVL2, TCF12, CHMP6, SYNJ2BP-COX16, DR1, SUCLG1, PLPBP, C20orf96, SPINK1, DEPTOR, MPC1, LRRC24, DTNBP1, GPR34, SSBP2, SLC29A3, SQOR, ZNF687, COPE, PLPP6, PIN1, ZFR, GGT5, NDUFC2-KCTD14, FOLR2,
PIGO, RP11-849H4.2, ROBO2, TENT2, OST4, RP4-613B23.5, AL358852.1, IL10RB, COMMD7, ZNF576, TECR, NAA16, CCDC159, VGLL4, ZNF691, TMEM11, SIDT1, ZFP64, CRB3, CCL15-CCL14, BOLA3, RETREG3, RPH3AL, MAP2K6, AC241585.1,
SNURF, ANG, BCL2L14, SLC35A4, DNM3, CRACR2A, MANSC1, PIK3R4, F8A3, POMK, B3GNT8, PRR16, EMC4, ISCA1, TNFSF10, OGDH, ANKMY1, CUX1, FARS2, ZNF767P, DEGS2, GANC, TRIP4, PEX14, RXRG,
LGR5, GLYCTK, MFSD6L, PRSS3, TCHP, HCG4B, SLC39A11, SPA17, ATXN1, DAD1, STX5, SGK3, MAP1LC3A, KIF19, CIDECP1, SUGT1, IQSEC2, CXCR3, SRD5A3, AC138517.6, H2BC7, RFFL, TIGAR, TMPRSS4, CDX2,
ETFRF1, TTLL4, PIK3R2, SH3BGRL3, ZNHIT6, RP5-874C20.8, OTUB1, TMEM171, ZNF771, GSS, ZDHHC13, LGALS3, GATA6, PLAGL1, CARINH, PEX11B, FDX1, DDX20, IGKV3D-15, RP11-26J3.4, TMEM176B, DPAGT1, FKBP2, PLPP3, CYTH1,
DPY19L2P3, TPST2, RNASE1, ALDH2, C14orf119, IGKV1-39, RAB19, GOLGA7, RP11-302M6.4, HCG4P7, RP1-169K13.3, PARP3, DND1P1, ADGRF3, ZXDA, MAT2B, LMBRD1, ZNF682, RNLS, BLOC1S4, ARB2A, TMEM69, GOLGA5, ABHD14B, KCTD14,
FXYD1, CCDC7, TMEM98, UNC5C, CTC-487M23.8, PPP4R3B, COMMD5, FNDC3B, GCG, PIN4, IGKV2D-28, TMEM230, FUT6, COG1, FPGT, PMS2P7, HSD17B7P2, GALNT8, ZNF254, CARD16, FEV, POU4F2, ZNF577, RP11-196G11.1, HACE1
